Organism: Homo sapiens
Source: Probes & Drugs

Targets (10):
- PARP1 (poly(ADP-ribose) polymerase 1): inhibitor; biochemical pActivity 7.7; cellular pActivity 7.87
- PARP10 (poly(ADP-ribose) polymerase family member 10): biochemical pActivity 5.23
- PARP12 (poly(ADP-ribose) polymerase family member 12): biochemical pActivity 6.64
- PARP14 (poly(ADP-ribose) polymerase family member 14): biochemical pActivity 5.38
- PARP15 (poly(ADP-ribose) polymerase family member 15): biochemical pActivity 5.05
- PARP2 (poly(ADP-ribose) polymerase 2): biochemical pActivity 7.47; cellular pActivity 7.83
- PARP3 (poly(ADP-ribose) polymerase family member 3): biochemical pActivity 6.0
- PARP4 (poly(ADP-ribose) polymerase family member 4): biochemical pActivity 6.12
- TNKS (tankyrase): biochemical pActivity 6.59; cellular pActivity 5.89
- TNKS2 (tankyrase 2): biochemical pActivity 5.54; cellular pActivity 6.66

Compound: PJ34
